fgb
Homo sapiens, Harmonizome dataset GeneRIF Biological Term Annotations

fibrinogen beta chain. The protein encoded by this gene is the beta component of fibrinogen, a blood-borne glycoprotein comprised of three pairs of nonidentical polypeptide chains. Following vascular injury, fibrinogen is cleaved by thrombin to form fibrin which is the most abundant component of blood clots. In addition, various cleavage products of fibrinogen and fibrin regulate cell adhesion and spreading, display vasoconstrictor and chemotactic activities, and are mitogens for several cell types. Mutations in this gene lead to several disorders, including afibrinogenemia, dysfibrinogenemia, hypodysfibrinogenemia and thrombotic tendency. Alternatively spliced transcript variants encoding different isoforms have been found for this gene. [provided by RefSeq, Jun 2014] (NCBI Entrez Gene Database, 2244)

Set type: biological term
Association: gene-biological term associations from literature-supported statements describing functions of genes
Measurement: association by literature curation

Genes (9):
- FGA (fibrinogen alpha chain)
- FGB (fibrinogen beta chain)
- FGG (fibrinogen gamma chain)
- ICAM1 (intercellular adhesion molecule 1)
- IL6 (interleukin 6)
- MTHFR (methylenetetrahydrofolate reductase)
- PROC (protein C, inactivator of coagulation factors Va and VIIIa)
- SERPINE1 (serpin family E member 1)
- SRSF1 (serine and arginine rich splicing factor 1)
